Disease: Stargardt disease 1
Species: Drosophila melanogaster
Database: Alliance of Genome Resources disease annotations
Description: A stargardt disease that is characterized by juvenile-onset macular dystrophy with rapid central visual impairment, progressive bilateral atrophy of the foveal retinal pigment epithelium, and the frequent appearance of yellowish flecks, defined as lipofuscin deposits, around the macula and/or in the central and near-peripheral areas of the retina and has material basis in homozygous or compound heterozygous mutation in the ABCA4 gene on chromosome 1p22.
Identifier: DOID:0061241
Synonyms: Macular dystrophy with flecks type 1; SEVERE EARLY-CHILDHOOD-ONSET RETINAL DYSTROPHY; Stargardt disease, recessive; STGD1
Parent terms: is a autosomal recessive disease; is a Stargardt disease; is a Retinal Dystrophy, Early Onset Severe
Evidence codes: IEA electronic annotation

Associated genes (1):
- ldd (lipid droplet defective): implicated via orthology, IEA based on ABCA4 (Hsa)
